# retinitis pigmentosa 92

Organism: Homo sapiens
Source: GenCC gene-disease validity submissions

Genes (1):
- HKDC1 (hexokinase domain containing 1): limited (autosomal recessive, PanelApp Australia) PMID:30085091

Identifier: MONDO:0030619
